Organism: Drosophila melanogaster
Source: Alliance of Genome Resources disease annotations
Evidence codes: IEA electronic annotation

Associated genes (1):
- CG42674 (uncharacterized protein): implicated via orthology, IEA based on PLEKHG5 (Hsa)

Disease: Charcot-Marie-Tooth disease recessive intermediate C
A Charcot-Marie-Tooth disease intermediate type that has material basis in homozygous or compound heterozygous mutation in the PLEKHG5 gene on chromosome 1p36.
Identifier: DOID:0110198
Synonyms: autosomal recessive intermediate Charcot-Marie-Tooth disease type C; CHARCOT-MARIE-TOOTH NEUROPATHY, RECESSIVE INTERMEDIATE C; CMTRIC; RI-CMTC; RI-CMT type C
Parent terms: is a Charcot-Marie-Tooth disease intermediate type; is a autosomal recessive disease
